Organism: Homo sapiens
Source: Harmonizome dataset HMDB Metabolites of Enzymes
Set type: metabolite
Association: protein-metabolite associations by manual literature curation
Measurement: association by literature curation

Genes (34):
- APOA1 (apolipoprotein A1)
- APOA4 (apolipoprotein A4)
- APOA5 (apolipoprotein A5)
- APOB (apolipoprotein B)
- APOC3 (apolipoprotein C3)
- APOE (apolipoprotein E)
- CD36 (CD36 molecule (CD36 blood group))
- CEL (carboxyl ester lipase)
- CES1 (carboxylesterase 1)
- CETP (cholesteryl ester transfer protein)
- CPT1A (carnitine palmitoyltransferase 1A)
- CPT1B (carnitine palmitoyltransferase 1B)
- CPT2 (carnitine palmitoyltransferase 2)
- DGAT1 (diacylglycerol O-acyltransferase 1)
- DGAT2 (diacylglycerol O-acyltransferase 2)
- LIPA (lipase A, lysosomal acid type)
- LIPC (lipase C, hepatic type)
- LIPE (lipase E, hormone sensitive type)
- LIPF (lipase F, gastric type)
- LIPG (lipase G, endothelial type)
- LPL (lipoprotein lipase)
- MGLL (monoglyceride lipase)
- MOGAT1 (monoacylglycerol O-acyltransferase 1)
- MOGAT2 (monoacylglycerol O-acyltransferase 2)
- MOGAT3 (monoacylglycerol O-acyltransferase 3)
- MTTP (microsomal triglyceride transfer protein)
- P4HB (prolyl 4-hydroxylase subunit beta)
- PLB1 (phospholipase B1)
- PNLIP (pancreatic lipase)
- PNLIPRP1 (pancreatic lipase related protein 1)
- PNLIPRP2 (pancreatic lipase related protein 2 (gene/pseudogene))
- PNPLA3 (patatin like domain 3, 1-acylglycerol-3-phosphate O-acyltransferase)
- PNPLA4 (patatin like domain 4, phospholipase and triacylglycerol lipase)
- SLC27A1 (solute carrier family 27 member 1)

Gene set: TG(22:1(13Z)/22:4(7Z,10Z,13Z,16Z)/20:4(5Z,8Z,11Z,14Z))
Link: http://www.hmdb.ca/metabolites/HMDB51771
